microRNA set: TRIM33
Species: Homo sapiens
Database: miEAA, NPInter mature

microRNAs (54):
- hsa-miR-10b-3p
- hsa-miR-1197
- hsa-miR-1284
- hsa-miR-142-3p
- hsa-miR-150-3p
- hsa-miR-18a-3p
- hsa-miR-18b-5p
- hsa-miR-200b-3p
- hsa-miR-200c-3p
- hsa-miR-205-5p
- hsa-miR-21-3p
- hsa-miR-216a-3p
- hsa-miR-219a-2-3p
- hsa-miR-302c-3p
- hsa-miR-3121-3p
- hsa-miR-3136-5p
- hsa-miR-3145-3p
- hsa-miR-3163
- hsa-miR-320b
- hsa-miR-320c
- hsa-miR-320d
- hsa-miR-326
- hsa-miR-330-3p
- hsa-miR-340-3p
- hsa-miR-340-5p
- hsa-miR-361-3p
- hsa-miR-371a-3p
- hsa-miR-376c-3p
- hsa-miR-429
- hsa-miR-4291
- hsa-miR-4303
- hsa-miR-4311
- hsa-miR-4429
- hsa-miR-4735-5p
- hsa-miR-488-3p
- hsa-miR-493-5p
- hsa-miR-526b-3p
- hsa-miR-548a-5p
- hsa-miR-548b-3p
- hsa-miR-548d-3p
- hsa-miR-548v
- hsa-miR-548x-3p
- hsa-miR-559
- hsa-miR-5590-3p
- hsa-miR-561-3p
- hsa-miR-586
- hsa-miR-590-3p
- hsa-miR-711
- hsa-miR-744-3p
- hsa-miR-888-3p
- hsa-miR-892a
- hsa-miR-922
- hsa-miR-940
- hsa-miR-944
